# regulation of blood pressure

Organism: Sus scrofa
Source: Gene Ontology annotations
Aspect: biological process
Evidence codes: IBA biological aspect of ancestor; IEA electronic annotation; ISS sequence or structural similarity

Any process that modulates the force with which blood travels through the circulatory system. The process is controlled by a balance of processes that increase pressure and decrease pressure.

Genes annotated directly (9):
- SOD1 (superoxide dismutase 1): involved in, ISS
- AGTR1 (angiotensin II receptor type 1): involved in, IBA
- UTS2B (urotensin 2B): involved in, IEA; IBA
- ATP2B1 (ATPase plasma membrane Ca2+ transporting 1): involved in, ISS
- ACE (angiotensin I converting enzyme): involved in, ISS; IEA
- NPPA (natriuretic peptide A): involved in, IEA; ISS
- UTS2 (urotensin 2): involved in, IEA; IBA
- LNPEP (leucyl and cystinyl aminopeptidase): involved in, IBA
- AGTRAP (angiotensin II receptor associated protein): involved in, IBA

Genes annotated directly: involved in, IEA (23):
- KCNQ1 (potassium voltage-gated channel subfamily Q member 1)
- WNK1 (WNK lysine deficient protein kinase 1)
- EDNRA (endothelin receptor type A)
- AGT (angiotensinogen)
- REN (renin)
- GNA11 (G protein subunit alpha 11)
- LRP5 (LDL receptor related protein 5)
- UTS2R (urotensin 2 receptor)
- AGTR2 (angiotensin II receptor type 2)
- CORIN (corin, serine peptidase)
- GNA13 (G protein subunit alpha 13)
- AVPR1B (vasopressin receptor 1B)
- GCH1 (GTP cyclohydrolase 1)
- GNA12 (G protein subunit alpha 12)
- NPR1 (natriuretic peptide receptor 1)
- EMILIN1 (elastin microfibril interfacer 1)
- DRD5 (dopamine receptor D5)
- ADRA1A (adrenoceptor alpha 1A)
- WNK4 (WNK lysine deficient protein kinase 4)
- DLL1 (delta like canonical Notch ligand 1)
- AVPR1A (vasopressin receptor 1A)
- EDNRB (endothelin receptor type B)
- P2RX4 (purinergic receptor P2X 4)

Further genes annotated to more specific terms (41):
- ACE2 (angiotensin converting enzyme 2)
- ADIPOQ (adiponectin, C1Q and collagen domain containing)
- ADM (adrenomedullin)
- ADM2 (adrenomedullin 2)
- ADM5 (adrenomedullin 5 (putative))
- ADRB1 (adrenoceptor beta 1)
- ADRB2 (adrenoceptor beta 2)
- ADRB3 (adrenoceptor beta 3)
- ANPEP (alanyl aminopeptidase, membrane)
- ATP6AP2 (ATPase H+ transporting accessory protein 2)
- AVP (vasopressin)
- BMPR2 (bone morphogenetic protein receptor type 2)
- CARTPT (CART prepropeptide)
- DDAH1 (dimethylarginine dimethylaminohydrolase 1)
- ECE1 (endothelin converting enzyme 1)
- EDN1 (endothelin 1)
- EDN2 (endothelin 2)
- EDN3 (endothelin 3)
- ENPEP (glutamyl aminopeptidase)
- F2R (coagulation factor II thrombin receptor)
- F2RL1 (F2R like trypsin receptor 1)
- GLP1R (glucagon like peptide 1 receptor)
- GPR37L1 (G protein-coupled receptor 37 like 1)
- GSK3A (glycogen synthase kinase 3 alpha)
- ID2 (inhibitor of DNA binding 2)
- KCNK3 (potassium two pore domain channel subfamily K member 3)
- KLK1 (kallikrein 1)
- LOC100515049
- NMU (neuromedin U)
- NOS1 (nitric oxide synthase 1)
- NOS2 (nitric oxide synthase 2)
- NOS3 (nitric oxide synthase 3)
- NPFF (neuropeptide FF-amide peptide precursor)
- NPPB (natriuretic peptide B)
- OR51E2
- P00752
- QRFP (pyroglutamylated RFamide peptide)
- RNLS (renalase, FAD dependent amine oxidase)
- SLC2A5 (solute carrier family 2 member 5)
- TAC3 (tachykinin precursor 3)
- TBXA2R (thromboxane A2 receptor)

Identifier: GO:0008217
Synonyms: blood pressure regulation
Parent terms: is a regulation of biological quality; part of blood circulation
Child terms with annotated genes: regulation of systemic arterial blood pressure (34); regulation of lung blood pressure (1); negative regulation of blood pressure (12); positive regulation of blood pressure (13)
